Organism: Homo sapiens
Source: Harmonizome dataset DisGeNET Gene-Disease Associations
Set type: disease
Association: gene-disease associations curated from genetic association studies
Measurement: genetic association by data aggregation from genome-wide association and other genetic association studies

Genes (9):
- BNIP3L (BCL2 interacting protein 3 like)
- DUSP5 (dual specificity phosphatase 5)
- HLA-B (major histocompatibility complex, class I, B)
- IL4 (interleukin 4)
- LTA (lymphotoxin alpha)
- NLRP3 (NLR family pyrin domain containing 3)
- PTPN12 (protein tyrosine phosphatase non-receptor type 12)
- TLR4 (toll like receptor 4)
- TP53 (tumor protein p53)

Gene set: Juvenile Spondyloarthropathy
Link: https://www.disgenet.org/browser/0/1/0/C0409676
